muscle pioneer somite 21
Danio rerio, Alliance of Genome Resources curated wild-type expression

Muscle pioneer cell part of somite 21.

Identifier: ZFA:0001006
Synonyms: muscle pioneers somite 21
Parent terms: is a muscle pioneer; part of somite 21
Aspect: zebrafish anatomy

Genes expressed here (1):
- plce1 (phospholipase C, epsilon 1): (Pharyngula:Prim-5, RNA in situ) PMID:19332147
